Gene set: Ectromelia virus ERPV semaphorin
Species: Homo sapiens
Database: Enrichr library Virus-Host PPI P-HIPSTer 2020
Set type: human proteins that interact, or are predicted to interact, with a virus or viral protein
Resource: http://phipster.org/

Genes (40):
ARRB2, BAG3, CD8A, EP300, EZR, FN1, GRB2, MSN, PCNA, PLXNA1, PLXNA2, PLXNA4, PLXNB1, PLXNB2, PLXNB3, PLXNC1, SEMA3A, SEMA3B, SEMA3D, SEMA3F, SEMA3G, SEMA4F, SEMA4G, SEMA5A, SEMA5B,
SEMA6A, SEMA6D, SFN, SRC, SRPK2, STAT1, STAT3, TBP, VARS1, YWHAB, YWHAE, YWHAG, YWHAH, YWHAQ, YWHAZ
